Organism: Sus scrofa
Source: Gene Ontology annotations
Aspect: cellular component
Evidence codes: IEA electronic annotation

Genes annotated directly (3):
- PLCB3 (phospholipase C beta 3): located in, IEA
- RASAL3 (RAS protein activator like 3): located in, IEA
- VAMP4 (vesicle associated membrane protein 4): is active in, IEA

Further genes annotated to more specific terms (185):
A0A287ACS9, A0A5G2QYT7, AKAP5, ALG13, ALG2, ALG5, ALOX15, ANK1, AP4B1, ARF1, ASPSCR1, ATP2C2, BECN1, BIRC2, BORCS5, C2CD2L, CDH1, CDIP1, CERK, CERS5, CFP, CGAS, CHMP4A, CHMP4B, CYLD,
CYTH1, DEGS1, DSG1, EPM2A, EPM2AIP1, EPN3, ESYT3, FDFT1, FER, FERMT2, FES, GDF1, GEM, GM2A, GNA11, GNA12, GNA13, GNA14, GNA15, GNAI1, GNAI2, GNAI3, GNAL, GNAO1, GNAQ,
GNAS, GNAT1, GNAT2, GNAT3, GNAZ, GNB1, GNB2, GNB3, GNB4, GNG10, GNG11, GNG12, GNG13, GNG14, GNG2, GNG3, GNG4, GNG5, GNG7, GNG8, GNGT1, GPR88, GRK2, HCK, HID1,
HK1, HK2, HK3, HKDC1, HM13, HMGCR, HTRA2, IQGAP1, ITPR3, JAK1, JAK2, JAK3, KAT2A, KCNAB1, KDSR, KRAS, LDLRAP1, LOC100621431, LOC110255211, LRRK2, MAP2K2, MICALL1, MIEN1, MYD88, MYH9,
MYZAP, NCF1, NPC1, NPHS2, OTULINL, PGM5, PI4KB, PITPNM2, PKP4, PLCD1, PLCD3, PLEKHA4, PPP3CA, PTPN1, PTPN22, PTPN3, PTPN4, PTPN7, QTRT1, RAB21, RAB5A, RACGAP1, RASA3, RASGRP4, RGS1,
RGS13, RGS16, RGS17, RGS18, RGS19, RGS2, RGS21, RGS4, RGS5, RGS8, RHOA, RNF31, RPL10, RPL11, RPL14, RPL22, RPL23, RPL27, RPL29, RPL31, RPL32, RPL35, RPL36AL, RPL6, RPS15,
RPS16, RPS17, RPS18, RPS20, RPS21, RPS23, RPS26, RPS28, RPS29, RPS3, RPSA, S100A6, SAMD10, SAMD12, SHROOM4, SLC4A1, SNX18, SPPL2A, SPPL2B, SPPL2C, SPPL3, SPTLC1, SPTLC2, SPTSSA, STAC,
STAC2, STAC3, SYAP1, TGM3, TH, TIRAP, TRAF2, TRAF5, TRAF6, UBA52

GO term: cytoplasmic side of membrane
The leaflet of a membrane that faces the cytoplasm, including any protein embedded in, attached to, or peripherally associated with it.
Identifier: GO:0098562
Parent terms: is a side of membrane
Child terms with annotated genes: cytoplasmic side of plasma membrane (118); cytoplasmic side of endosome membrane (5); cytoplasmic side of mitochondrial outer membrane (8); cytoplasmic side of transport vesicle membrane (1); cytoplasmic side of Golgi membrane (2); cytoplasmic side of endoplasmic reticulum membrane (47); cytoplasmic side of lysosomal membrane (4); cytoplasmic side of trans-Golgi network membrane (3)
